# MPND

Organism: Homo sapiens
Source: miEAA, miRTarBase mature

microRNAs (2):
hsa-let-7b-5p hsa-miR-335-5p
